GO term: positive regulation of leukocyte tethering or rolling
Species: Sus scrofa
Database: Gene Ontology annotations
Description: Any process that activates or increases the frequency, rate or extent of leukocyte tethering or rolling.
Identifier: GO:1903238
Synonyms: up regulation of leukocyte tethering or rolling; up-regulation of leukocyte tethering or rolling; upregulation of leukocyte tethering or rolling
Parent terms: is a regulation of leukocyte tethering or rolling; is a positive regulation of leukocyte adhesion to vascular endothelial cell
Regulates: positively regulates leukocyte tethering or rolling
Aspect: biological process
Evidence codes: IEA electronic annotation; ISS sequence or structural similarity

Genes annotated directly (1):
- SELE (selectin E): involved in, ISS

Genes annotated directly: involved in, IEA (4):
CHST2, FUT4, GCNT1, SELP
